Transcription factor: FOXK1 (forkhead box K1)
Species: Homo sapiens
Database: ChEA3 tissue library, hematopoietic
Content: genes co-expressed with the factor in samples of this tissue

Co-expressed genes (300):
TRABD2A, SYTL2, GALNTL5, FAM228B, IGHVII-30-43, CHST12, RP11-536C10.3, ZNF471, ZNF429, FRK, NOPCHAP1, ADAMTSL3, RP11-402K9.1, MIPOL1, RPAP2, ABCA9, CCDC90B, RP11-327P2.7, MRPS5, PTPN14, EFCAB3, SUMF1, TRIM4, CCDC172, CCDC30,
RP11-325O24.2, CABP2, RP11-794P6.2, TNFRSF19, ZNF519, INSL6, FGF13, KIAA1328, NME7, OR52E4, RP11-1137G4.4, RP11-12A20.7, AMN1, KRTAP19-11P, CST12P, RP11-541G7.4, RP11-32B5.5, MACC1, TRBV22OR9-2, KRTAP12-2, ZBTB8B, RP11-802H3.1, HHAT, OR3A5P, CTD-2008P7.7,
RP11-12N13.2, SLC35E3, RP11-606M12.1, NEK4P1, TAAR9, ZNF554, RDH16, RP11-444C12.1, RP11-570L14.1, BARX2, RP11-153I24.5, CNDP1, AC156455.2, GSDMA, APOA4, OR9I3P, RP11-111M22.2, RP11-138C24.2, CYP3A5, POTEC, CTB-14A14.1, ZNF786, AC009237.10, ZSWIM1, OR11J2P,
INTU, SAG, RPL23AP34, ATE1OSP, LTO1, ADGRG2, WDPCP, MYORG, PCDHA4, RP11-19J5.1, BICRA, RP11-551L14.4, SLC14A2, C5AR2, CNTNAP3B, RP11-395C17.1, RP5-1114G22.1, IGLVIV-66-1, CSNK1G3, C4orf36, STOML1, SCD5, AC079781.8, FAM221A, BCL2L12P1,
SLC22A25, DCDC1, HYAL4, C2CD3, EMP2, TMEM212, SERAC1, SLCO1A2, GOLGA6A, VGLL3, GML, KIFC3, GPR157, PEX26, TMEM266, DNAAF1, SCAMP4, HPRT1P2, VIPR2, TTC7B, TMEM235, PDE6A, ZNF486, ARHGAP28, ADAMTS4,
CYSLTR1, ARL10, PTPN3, SSTR2, CDKL5, LIMK1, COL20A1, NUBPL, PKNOX1, RP11-177B4.1, OR1G1, CACNA1A, L1TD1, TRIM73, IFT22, SHANK1, SLC6A16, ZNF70, THOP1, RYR2, ZNF442, RP11-143H17.1, LRWD1, RNF6P1, ELOC,
KLRD1, RP5-890O15.3, CHFR, CRPPA, C2orf72, ZNF492, RP11-217O12.1, NALCN, SPPL2A, RP11-286N22.8, DACT3, EYA4, UNC80, ERBB2, KIAA2012, TLCD2, FBXO15, PDE11A, CYP46A1, TNFRSF9, SPAG6, CSPG4P12, STAP2, ARMC9, SAMD4A,
TFPI, NR1I3, KIR3DX1, CP, FBXL18, PNLIPRP1, SLC25A53, RP11-38O23.4, WTIP, YIPF4, IRAK2, ZNF670-ZNF695, ATP10B, DCP1A, C2orf81, SYT12, GNAL, GRIK2, ZNF43, SLC4A8, RP1L1, SLC26A11, H2BC26, CA5A, CFAP221,
CTBP2P1, ATXN3, SCN3A, NEGR1, SORCS1, C15orf40, ZC3H12D, CDC20B, NUDT9, KCNG4, RP11-98P2.1, CYP4F11, GABRA4, KRTAP12-3, NEK10, WFDC1, HNRNPA1P54, NKAP, FAM47E, MORC4, CYB5R4, HINFP, LTN1, ZC3H11D, SFTPB,
KLHL33, OPRD1, PCDHB1, RIMS2, MGAT4C, RP11-46H11.2, CYP21A1P, RP11-415H23.4, GNRHR2, CAPS2, KIF6, SLC3A1, C8orf34, OOSP2, LILRA5, LRRC10, CALHM5, TPD52L1, DSG3, GSTO2, GPHB5, COLEC12, RP11-545A16.3, CALN1, ZC3H14,
RP11-333E13.4, KCNV1, CACNG8, SYT14, LRRC57, FRRS1L, KCNH6, CNTNAP3, CIROZ, DGKB, GPR85, SLC46A1, CYP27C1, GCNT3, FBXO48, HSD17B1, SLC5A4, PON3, KB-1980E6.2, ACOT11, AP1M1, RP5-1000K24.2, TSLIG3C, ZNF385D, MYO10,
HLFP1, SLC36A2, TRIM72, DRC12, MTCL2, CYP2B6, GEMIN6, TRIM41, TRMT9B, SBK1, MARVELD3, XAF1, OR7E10P, FBLIM1, SLFN12L, TRHDE, DDHD1, SHISA9, COL9A1, ARPIN, COL6A4P1, ADGRF1, RP6-191P20.3, PKD1, SRRM4
